Organism: Sus scrofa
Source: Gene Ontology annotations
Aspect: biological process
Evidence codes: IBA biological aspect of ancestor; IEA electronic annotation

Genes annotated directly (1):
- LOC106508274 (outer mitochondrial membrane lipid metabolism regulator OPA3): involved in, IBA

Genes annotated directly: involved in, IEA (8):
- CNTNAP1 (contactin associated protein 1)
- HOXA1 (homeobox A1)
- DCTN1 (dynactin subunit 1)
- KCNQ1 (potassium voltage-gated channel subfamily Q member 1)
- EDNRA (endothelin receptor type A)
- CHRNA1 (cholinergic receptor nicotinic alpha 1 subunit)
- STRA6 (signaling receptor and transporter of retinol STRA6)
- KCNA1 (potassium voltage-gated channel subfamily A member 1)

Further genes annotated to more specific terms (29):
CHRNB1, CHRND, CHRNG, CLRN1, DRD3, GAA, JSRP1, LOC100512810, MAP1A, MB, MYO7A, NEUROG1, NPR2, PAFAH1B1, PCDH15, PVALEF, SHANK1, STAC, STAC3, TIFAB, TNNC1, TNNC2, TNNI3, TNNT1, TNNT3,
UCN, USH1C, USH1G, VTI1A

GO term: neuromuscular process
Any process pertaining to the functions of the nervous and muscular systems of an organism.
Identifier: GO:0050905
Synonyms: neuromotor process; neuromuscular physiological process
Parent terms: is a nervous system process
Child terms with annotated genes: startle response (4); musculoskeletal movement (18); neuromuscular process controlling posture (1); neuromuscular process controlling balance (10)
